# glucose metabolism disease

Organism: Homo sapiens
Source: Alliance of Genome Resources disease annotations
Further genes annotated only to more specific terms: 1128
Evidence codes: IEA electronic annotation; IMP mutant phenotype

A carbohydrate metabolic disorder that is characterized by blood glucose levels which cannot be maintained within the normal range.

Associated genes (35):
- DGKA (diacylglycerol kinase alpha): implicated via orthology, IEA based on Dgk (Dme)
- DGKB (diacylglycerol kinase beta): implicated via orthology, IEA based on Dgk (Dme)
- DGKG (diacylglycerol kinase gamma): implicated via orthology, IEA based on Dgk (Dme)
- DIO2 (iodothyronine deiodinase 2): implicated via orthology, IEA based on dio2 (Dre)
- EIF2S3 (eukaryotic translation initiation factor 2 subunit gamma): implicated via orthology, IEA based on GCD11 (Sce)
- EIF2S3B (eukaryotic translation initiation factor 2 subunit gamma B): implicated via orthology, IEA based on GCD11 (Sce)
- FMR1 (fragile X messenger ribonucleoprotein 1): implicated via orthology, IEA based on Fmr1 (Dme)
- FXR1 (FMR1 autosomal homolog 1): implicated via orthology, IEA based on Fmr1 (Dme)
- FXR2 (FMR1 autosomal homolog 2): implicated via orthology, IEA based on Fmr1 (Dme)
- GCK (glucokinase): implicated via orthology, IEA based on Hex-A (Dme), Hex-C (Dme)
- HK1 (hexokinase 1): implicated via orthology, IEA based on Hex-A (Dme), Hex-C (Dme)
- HK2 (hexokinase 2): implicated via orthology, IEA based on Hex-A (Dme), Hex-C (Dme)
- HK3 (hexokinase 3): implicated via orthology, IEA based on Hex-A (Dme), Hex-C (Dme)
- HKDC1 (hexokinase domain containing 1): implicated via orthology, IEA based on Hex-A (Dme), Hex-C (Dme)
- IGF1R (insulin like growth factor 1 receptor): implicated via orthology, IEA based on InR (Dme)
- INSR (insulin receptor): implicated via orthology, IEA based on InR (Dme)
- INSRR (insulin receptor related receptor): implicated via orthology, IEA based on InR (Dme)
- IRS1 (insulin receptor substrate 1): implicated via orthology, IEA based on chico (Dme)
- IRS2 (insulin receptor substrate 2): implicated via orthology, IEA based on chico (Dme)
- IRS4 (insulin receptor substrate 4): implicated via orthology, IEA based on chico (Dme)
- KCNH6 (potassium voltage-gated channel subfamily H member 6): implicated via orthology, IEA based on Kcnh6 (Mmu)
- PIK3CB (phosphatidylinositol-4,5-bisphosphate 3-kinase catalytic subunit beta): implicated via orthology, IEA based on Pi3K92E (Dme)
- PIK3CD (phosphatidylinositol-4,5-bisphosphate 3-kinase catalytic subunit delta): implicated via orthology, IEA based on Pi3K92E (Dme)
- RPS6KB1 (ribosomal protein S6 kinase B1): implicated via orthology, IEA based on S6k (Dme)
- RPS6KB2 (ribosomal protein S6 kinase B2): implicated via orthology, IEA based on S6k (Dme)
- TLR1 (toll like receptor 1): implicated via orthology, IEA based on Tl (Dme)
- TLR10 (toll like receptor 10): implicated via orthology, IEA based on Tl (Dme)
- TLR2 (toll like receptor 2): implicated via orthology, IEA based on Tl (Dme)
- TLR4 (toll like receptor 4): implicated via orthology, IEA based on Tl (Dme)
- TLR6 (toll like receptor 6): implicated via orthology, IEA based on Tl (Dme)
- TRIB1 (tribbles pseudokinase 1): implicated via orthology, IEA based on trbl (Dme)
- TRIB2 (tribbles pseudokinase 2): implicated via orthology, IEA based on trbl (Dme)
- TRIB3 (tribbles pseudokinase 3): implicated via orthology, IEA based on trbl (Dme)
- TRMT10A (tRNA methyltransferase 10A): implicated via orthology, IEA based on TRM10 (Sce)
- UCP3 (uncoupling protein 3): implicated, IMP PMID:10935638

Identifier: DOID:4194
Synonyms: disorder of glucose metabolism; glucose metabolic disorder; glucose metabolic disorders; glucose metabolism disorder; glucose metabolism disorders
Parent terms: is a carbohydrate metabolic disorder
Child terms with annotated genes: triosephosphate isomerase deficiency (1); glucose transporter type 1 deficiency syndrome (1); Fanconi-Bickel syndrome (1); glucose-galactose malabsorption (1); phosphoglycerate kinase 1 deficiency (1); prediabetes syndrome (16); hyperinsulinism (201); hyperglycemia (75); Glycosuria (3); diabetes mellitus (1059); hypoglycemia (30)
